Set: Brain_CT2_Mgl 10
Species: Homo sapiens
Database: Harmonizome dataset HuBMAP ASCT+B Augmented with RNA-seq Coexpression
Set type: cell type
Association: gene-cell type associations from curated genetic association studies
Measurement: association by various assays and literature curation

Genes (7):
BIN2 DOCK8 MNDA NCKAP1L P2RY12 P2RY13 PTPRC
